Gene set: Hs 578T
Species: Homo sapiens
Database: Enrichr library DepMap WG CRISPR Screens Sanger CellLines 2019
Set type: genes whose CRISPR knockout reduces the fitness of a cancer cell line
Resource: https://depmap.org/

Genes (212):
GPX4, DDX11, ZNF98, KRTAP9-2, DNM1L, DNAJC9, PRAMEF22, USP8, DDX3X, HMGN5, CDS2, PRIMPOL, CCDC90B, TNP1, SPMIP10, EXTL3, HBS1L, HSCB, FAR2, ADAP2, TIMM23, NDE1, SART1, ARPC2, MRPS31,
LPAR1, COG1, TLK2, HIBCH, OMD, SLC44A3, CDCA5, MST1, SHOC2, AMY1B, MAD2L1BP, AP1S2, SGO2, LLPH, HYDIN, GTF3C3, CALM2, ZNF875, FAAP24, ACTR3, EMC3, PRKAG1, CEP295, MRPL10, ARL4A,
FERMT2, RNF4, ZNF83, UBA5, LCE2B, SPIN2A, NAT2, MIX23, PKN2, CCNB1, METAP1, MRPL1, NUP58, HAPLN2, WASL, TAS2R19, KANSL1, GET4, TTF1, ZNF124, PCDHA8, GFER, PAF1, ACVR2A, ACAP2,
COX20, TRMT11, SPIC, DYNC1LI1, NOC4L, FTSJ3, PPP1R14B, NDUFAF1, PTBP1, TMEM168, MTMR2, PRKAR1A, NXF2, C4orf33, CMC1, OCIAD1, YEATS4, TOMM20, ZNF596, HIGD1A, FOXM1, EIF4E2, DDX42, PA2G4, ADH5,
FAIM, UBE2S, ACTR1A, ORC5, XRCC3, UGT1A6, VCX2, MCL1, CHIC2, ATF2, COG3, SPAG5, PIK3CB, PSMC5, PGAM1, FGFR1, LGALS9, HMGB3, RAB28, ARL3, LCMT1, SASS6, BDP1, KDM5B, EIF4A2,
FNBP4, GYPE, CKS2, VDAC2, INTS12, CHD4, RTEL1, PFDN5, HSF2BP, BAZ1B, GAPDH, NEFM, KTI12, STK3, NOP2, PTMS, EAPP, OLA1, RFK, FRG2B, SKA3, NHERF4, CCDC12, MT1B, ZNF143,
FAM91A1, CPA6, MAPK1, TMPRSS11F, HNRNPF, LCE5A, UBE3A, UGT1A8, CHMP5, TRIM37, NRBF2, SCGB1C1, NDUFAB1, CFAP20, ITGB5, S100G, KDM2A, DCTN4, ARHGAP11A, SRP72, FBLIM1, UQCC5, POLR3G, GML, RDM1,
H2BC21, EMC7, KCTD10, LARP1, NHLRC2, PLA2G10, TCEAL7, POLR2M, WAC, HNRNPM, CCNC, TIPARP, MRPS18A, NAA16, HSBP1, CSTA, DYNLL1, RPP25L, COXFA4, NDOR1, TNPO1, CENATAC, ZNF614, GLRX3, GLOD5,
UBE2W, GPAT2, UGT1A9, CCDC144NL, BORA, CMC2, PDE6H, DEFB129, ELP6, CDC25B, H2BC5, H2BC18
